TILARGININE
Homo sapiens, DGIdb

Targets (7):
- ADA (adenosine deaminase): NCI
- BDNF (brain derived neurotrophic factor): NCI
- IL2 (interleukin 2): NCI
- NOS1 (nitric oxide synthase 1): inhibitor; ChEMBL, GuideToPharmacology
- NOS2 (nitric oxide synthase 2): inhibitor; ChEMBL, GuideToPharmacology, TdgClinicalTrial
- NOS3 (nitric oxide synthase 3): inhibitor; ChEMBL, GuideToPharmacology
- PTH (parathyroid hormone): NCI
